Organism: Candida dubliniensis CD36
Source: Gene Ontology annotations
Aspect: molecular function
Evidence codes: IEA electronic annotation

Genes annotated directly (3):
- CRH12 (Crh12p): enables, IEA
- UTR2 (Utr2p): enables, IEA
- CRH11 (transglycosylase): enables, IEA

Further genes annotated to more specific terms (34):
MP65, CD36_46620, CD36_41210, AMS1, NGS1, DFG5, SCW4, HEX1, BGL22, ROT2, CD36_86500, NTH1, XOG1, CD36_83380, CD36_16220, CHT3, MAL2, GCA1, ACF2, CHT1, BGL2, CHT2, SCW11, GCA2, CD36_54960,
CD36_27860, FPG1, ENG1, CD36_21700, GLC3, NTG1, CD36_13040, EXG2, CHT4

GO term: hydrolase activity, acting on glycosyl bonds
Catalysis of the hydrolysis of any glycosyl bond.
Identifier: GO:0016798
Synonyms: glycosidase activity
Parent terms: is a hydrolase activity
Child terms with annotated genes: hydrolase activity, hydrolyzing O-glycosyl compounds (33); hydrolase activity, hydrolyzing N-glycosyl compounds (4)
